Organism: Homo sapiens
Source: DisGeNET, all sources
Class: Disease or Syndrome

Score below 0.1, mostly text-mined (7):
FUT2, PRSS57, ABO, MARCHF6, HPGDS, SLCO6A1, GSTK1

Disease: Viral gastroenteritis due to Rotavirus
UMLS: C0343363
